# VEGF binds to VEGFR leading to receptor dimerization

Organism: Rattus norvegicus
Source: Reactome, Enrichment Map gene sets
Note: members projected from human orthologs

Genes (8):
Flt1 Vegfc Flt4 Pgf Vegfb Vegfa Vegfd Kdr

Identifier: R-RNO-195399.1
